positive regulation of kinase activity
Mus musculus, miEAA, miRPathDB GO Biological process mature

microRNAs (4):
- mmu-miR-3078-5p
- mmu-miR-33-5p
- mmu-miR-1948-3p
- mmu-miR-125b-2-3p
